HMX3 (H6 family homeobox 3)
Homo sapiens, ChEA3 tissue library, ovary

Content: genes co-expressed with the factor in samples of this tissue

Co-expressed genes (300):
HMGN1P17, LRP6, CREBL2, SLC6A13, RP11-489M13.3, ECEL1, ENPP7P3, OLIG3, CCL26, ISX, KIR2DS1, CCPG1, KIR2DL5A, CLCA1, CRKL, VN1R48P, LDHB, DEFA9P, MTREX, RP5-1155K23.4, TAS2R14, PRSS56, SPINK1, DEFA8P, PLXNA4,
PI4KA, GAS2L1P1, HIGD1AP11, PARP8, RP11-119H12.5, LINC03043, SNAP29, S100P, TFF1, RP11-643A5.1, SMIM10L1, MKX, APOL5, USP44, NUDT4, MAGEA2, SERPIND1, ZNF74, IL4, MYO18B, TFF2, PIERCE2, GFPT1, CYYR1, KITLG,
KDM5A, ERC1, EPHA7, ALDH1A1, PI4KAP2, SCG5, TCEA1P3, GPC3, RETREG1, FMOD, SLC1A1, TSPAN8, AC016717.1, PRSS2, PLEKHA5, TREHP1, CPA2, MID1IP1, DPPA3, APP, GOLT1B, INHBE, HSPA8P13, HNRNPFP1, FKBP4,
FLRT3, GPX8, DHX29, FGD4, MTCO3P44, MEGF9, PRR4, MTND4P9, ING4, SLC7A2, SLCO1A2, HIC2, WNK1, LAMP5, CDH12, IDH1, HOXC11, B4GALNT3, USP5, HMGB3P31, MAGEA12, TOX3, CTD-2005D20.1, ETV6, RECQL,
GLCE, LCA5, RP11-554D14.4, RP11-361F15.5, TRIB3, SLC9A3, CNMD, FAM107B, PRSS33, DUXAP2, TM7SF3, HYOU1, MSX2, OR7E140P, PROM1, QSOX1, FGD6, ENPP7P11, CST11, ADIPOR2, CPD, DDX3X, A4GNT, REG4, RP11-554D14.2,
ATF5, AC011513.3, PON2, GABARAPL1, LRP4, SYTL5, ADGRL3, NECAP1, RP11-12L8.2, RP11-26J3.4, TCN1, AF228730.8, PELO, TMEM45B, AF277315.13, BORCS5, LL22NC03-88E1.18, RP11-568A7.1, UGT1A8, FGF3, L1TD1, PLPP1, LRRC23, FOXA3, TULP3,
NCAPD2, RP13-266I11.1, CHD4, IGDCC4, OR7E130P, SNX18, PVR, NR1H4, RP11-705C15.2, CD9, RNASE12, SPX, RP11-295D4.7, ST6GALNAC1, FOXF2, MTND4LP22, HSD17B2, URAD, AC142525.1, RP11-569G9.7, LAMB1, CPLX4, OPN3, CHAT, MAGEA3,
VEZT, CST9LP2, PTPRH, M6PR, SESN2, NPNT, RPS6KA3, SNRPEP5, MATCAP2, PYROXD1, SLC38A5, SPTBN1, NIPA1, RNF186, ATP1B1, RP11-443P15.2, RIMBP3C, LTBR, HTR1F, RP11-655G22.2, MATN3, RP11-507F16.1, PTGR1, SLC22A15, HMX2,
TIGAR, GOLM1, GPR19, TMED7-TICAM2, TFPI, FOXA2, ME1, FGFR1OP2, PLPP3, RHNO1, MAGEA6, HSD17B11, PAQR5, PPP1R2P10, BMP2, AP002530.2, ERRFI1, MBNL2, GALNT11, MSANTD3-TMEFF1, ADGRG6, CEBPG, AC092566.1, ANXA10, FAM169A,
SOCS6, NTF3, BEGAIN, DNER, LANCL1, KLK1, GSTA1, RP4-738P11.3, PNMA2, SCIN, RP11-113C12.4, SEL1L3, HAVCR1, AC103563.3, IGFBP7, NUDT4B, NUDT4P2, POU3F2, KIR2DL5B, CASK, RMC1, SRXN1, NALF1, SETX, CYTL1,
GU182339.12, GU182347.12, RP11-486O13.5, NKX6-3, AC004129.7, LONRF3, HOXA10, RP11-216L13.16, PCYOX1, KLHL13, MUCL3, RELN, WWC2, FGF17, RAB8B, RP11-403F21.4, RP11-399L7.3, XPOT, SLC7A11, KLHL5, ITGB1, PI4KAP1, MAPK6, RP4-771M4.2, CALM2,
AKR1C2, VSTM2B, TIMP3, ADAM9, BICC1, TSPAN3, ATP5PBP2, CANX, SP9, DNM1P50, ZDHHC7, RBBP9, LRRC31, GU182357.6, BICD1, KRT8P27, DUSP4, HOXA11, UBASH3B, APLF, NQO1, PRH1-PRR4, IFNWP19, PRKAB2, TGFBR1
